uremia
Homo sapiens, Alliance of Genome Resources disease annotations

A clinical syndrome associated with the retention of renal waste products or uremic toxins in the blood. It is usually the result of RENAL INSUFFICIENCY. Most uremic toxins are end products of protein or nitrogen CATABOLISM, such as UREA or CREATININE. Severe uremia can lead to multiple organ dysfunctions with a constellation of symptoms.

Identifier: DOID:4676
Synonyms: uremia of renal origin; uremias
Parent terms: is a kidney failure
Child terms with annotated genes: hemolytic-uremic syndrome (20)
Evidence codes: IDA direct assay; IEA electronic annotation; IEP expression pattern

Associated genes (15):
- AGER (advanced glycosylation end-product specific receptor): marker via orthology, IEA based on Ager (Rno)
- AGL (amylo-alpha-1,6-glucosidase and 4-alpha-glucanotransferase): implicated via orthology, IEA based on Agl (Rno)
- ALPL (alkaline phosphatase, biomineralization associated): marker via orthology, IEA based on Alpl (Rno)
- ANGPT2 (angiopoietin 2): marker via orthology, IEA based on Angpt2 (Rno)
- ANKS6 (ankyrin repeat and sterile alpha motif domain containing 6): implicated via orthology, IEA based on Anks6 (Rno)
- COMT (catechol-O-methyltransferase): implicated, IDA PMID:7437264
- EDN1 (endothelin 1): marker via orthology, IEA based on Edn1 (Rno)
- FGF23 (fibroblast growth factor 23): marker via orthology, IEA based on Fgf23 (Rno)
- HNRNPD (heterogeneous nuclear ribonucleoprotein D): implicated via orthology, IEA based on Hnrnpd (Rno)
- MSTN (myostatin): marker via orthology, IEA based on Mstn (Rno)
- NOS2 (nitric oxide synthase 2): marker via orthology, IEA based on Nos2 (Rno)
- PTH (parathyroid hormone): marker via orthology, IEA based on Pth (Rno)
- PTK2 (protein tyrosine kinase 2): marker via orthology, IEA based on Ptk2 (Rno)
- RETN (resistin): marker, IEP PMID:23058473
- TH (tyrosine hydroxylase): marker via orthology, IEA based on Th (Rno)

Further genes annotated to more specific terms (20):
C3, CFB, GP1BA, ADAMTS13, THBD, CFHR3, CFHR1, CCL2, HP, PLA2G7, CD36, CD46, CFH, F2, PLAT, C1GALT1C1, IL1RN, IL33R, CFI, MBL2
